# inferior colliculus development

Organism: Homo sapiens
Source: Gene Ontology annotations
Aspect: biological process
Evidence codes: IEA electronic annotation; ISS sequence or structural similarity

The process whose specific outcome is the progression of the inferior colliculus over time, from its formation to the mature structure. The inferior colliculus (IC) (Latin, lower hill) is the principal midbrain nucleus of the auditory pathway and receives input from several more peripheral brainstem nuclei in the auditory pathway, as well as inputs from the auditory cortex. The inferior colliculus has three subdivisions: the central nucleus (CIC), a dorsal cortex (DCIC) by which it is surrounded, and an external cortex (ICX) which is located laterally.

Genes annotated directly (1):
- FOXB1 (forkhead box B1): involved in, ISS; IEA

Identifier: GO:0061379
Parent terms: is a animal gross anatomical part developmental process; part of corpora quadrigemina development
